Organism: Sus scrofa
Source: miEAA, miRTarBase mature

microRNAs (1):
- ssc-miR-143-3p

microRNA set: IL13RA1
